Organism: Rattus norvegicus
Source: Gene Ontology annotations
Aspect: biological process
Evidence codes: ISO sequence orthology

Genes annotated directly (4):
- Chrna7 (cholinergic receptor nicotinic alpha 7 subunit): acts upstream of or within, ISO
- Chrnb2 (cholinergic receptor nicotinic beta 2 subunit): acts upstream of or within, ISO
- Cntnap4 (contactin associated protein family member 4): involved in, ISO
- Pnkd (PNKD metallo-beta-lactamase domain containing): acts upstream of or within, ISO

Further genes annotated to more specific terms (7):
Arrb2, Flot1, Kcnq4, Pink1, Pmch, Ptgs2, Slc6a4

GO term: regulation of synaptic transmission, dopaminergic
Any process that modulates the frequency, rate or extent of dopaminergic synaptic transmission, the process of communication from a neuron to another neuron across a synapse using the neurotransmitter dopamine.
Identifier: GO:0032225
Parent terms: is a modulation of chemical synaptic transmission
Regulates: regulates synaptic transmission, dopaminergic
Child terms with annotated genes: positive regulation of synaptic transmission, dopaminergic (4); negative regulation of synaptic transmission, dopaminergic (4)
